# non-membrane spanning protein tyrosine kinase activity

Organism: Homo sapiens
Source: Gene Ontology annotations
Aspect: molecular function
Evidence codes: IBA biological aspect of ancestor; IDA direct assay; IEA electronic annotation; IGI genetic interaction; IMP mutant phenotype; ISS sequence or structural similarity; NAS non-traceable author statement; TAS traceable author statement

Catalysis of the reaction: ATP + protein L-tyrosine = ADP + protein L-tyrosine phosphate by a non-membrane spanning protein.

Genes annotated directly (32):
- ABL1 (ABL proto-oncogene 1, non-receptor tyrosine kinase): enables, IDA (has input ABL1) PMID:10518561; IMP (has input PRKD2) PMID:28428613; IDA (has input RAD51) PMID:9461559; IEA
- ABL2 (ABL proto-oncogene 2, non-receptor tyrosine kinase): enables, TAS PMID:20841568; IEA
- BLK (BLK proto-oncogene, Src family tyrosine kinase): enables, IMP PMID:23555801; IDA PMID:876631; IEA; IBA
- BMX (BMX non-receptor tyrosine kinase): enables, IDA PMID:10688651; IDA PMID:11331870; TAS; IEA; 1 more
- BTK (Bruton tyrosine kinase): enables, IDA (has input PLCG2) PMID:11606584; IGI with PLCG2 (occurs in platelet; has input PLCG2; part of intracellular signal transduction) PMID:14656219; IDA (has input PLCG2; part of B cell receptor signaling pathway) PMID:15509800; TAS PMID:19290921; 2 more
- CLK1 (CDC like kinase 1): enables, TAS PMID:1825055
- CSK (C-terminal Src kinase): enables, IBA
- DYRK1A (dual specificity tyrosine phosphorylation regulated kinase 1A): enables, IDA PMID:9748265
- FER (FER tyrosine kinase): enables, IDA PMID:12972546; IDA PMID:19738202; IEA
- FES (FES proto-oncogene, tyrosine kinase): enables, IDA PMID:15485904; IEA
- FGR (FGR proto-oncogene, Src family tyrosine kinase): enables, IDA PMID:8327512; TAS; IEA; IBA
- FRK (fyn related Src family tyrosine kinase): enables, TAS PMID:7510261; IEA; IBA
- FYN (FYN proto-oncogene, Src family tyrosine kinase): enables, IDA (has input PLCG2) PMID:11606584; IDA (has input PDCD1; part of negative regulation of T cell receptor signaling pathway; part of negative regulation of T cell activation) PMID:32184441; NAS PMID:7822789; IEA; 1 more
- ITK (IL2 inducible T cell kinase): enables, IDA PMID:12186560; TAS PMID:8364206; IEA; IBA
- JAK1 (Janus kinase 1): enables, TAS (occurs in plasma membrane; has input IFNAR2; directly positively regulates JAK pathway signal transduction adaptor activity) PMID:34813358; IDA (part of cell surface receptor signaling pathway via JAK-STAT; has input STAT1; directly positively regulates DNA-binding transcription factor activity, RNA polymerase II-specific) PMID:7657660; IDA PMID:8232552; TAS; 2 more
- JAK2 (Janus kinase 2): enables, IDA (part of growth hormone receptor signaling pathway via JAK-STAT; has input GHR) PMID:15690087; IDA PMID:15690087; IDA (part of erythropoietin-mediated signaling pathway) PMID:9657743; TAS; 2 more
- LCK (LCK proto-oncogene, Src family tyrosine kinase): enables, IDA (has input PLCG2) PMID:11606584; IDA PMID:16339550; IDA (part of T cell receptor signaling pathway; occurs in T cell; occurs in cytoplasm; has input ZAP70; directly positively regulates non-membrane spanning protein tyrosine kinase activity) PMID:38614099; IDA (occurs in cytoplasm) PMID:38614099; 4 more
- LYN (LYN proto-oncogene, Src family tyrosine kinase): enables, IMP PMID:23555801; TAS; IEA; IBA
- MELK (maternal embryonic leucine zipper kinase): enables, IDA PMID:16216881; IEA; IBA
- PEAK1 (pseudopodium enriched atypical kinase 1): enables, IDA PMID:20534451
- PKDCC (protein kinase domain containing, cytoplasmic): enables, IDA PMID:25171405; IEA; IBA
- PTK2 (protein tyrosine kinase 2): enables, IDA PMID:10655584; IDA PMID:11331870; IEA; IBA
- PTK2B (protein tyrosine kinase 2 beta): enables, IDA (has input STAP1; has input PTK2B) PMID:10518561; IDA PMID:7544443; TAS PMID:8497321; IEA; 2 more
- PTK6 (protein tyrosine kinase 6): enables, IDA PMID:10913193; TAS PMID:8036022; IEA; IBA
- SRC (SRC proto-oncogene, non-receptor tyrosine kinase): enables, IDA (has input PLCG2) PMID:11606584; TAS PMID:19267251; NAS (has input PTK2) PMID:20018849; IDA (has input WB:WBGene00019487) PMID:33963050; 2 more
- SYK (spleen associated tyrosine kinase): enables, IDA (has input PLCG2) PMID:11606584; IGI with PLCG2 (occurs in platelet; has input PLCG2; part of intracellular signal transduction) PMID:14656219; IMP (has input PLCG2; part of B cell receptor signaling pathway) PMID:15509800; IDA PMID:8163536; 2 more
- TEC (tec protein tyrosine kinase): enables, IDA PMID:10518561; IDA (has input STAP1; part of B cell receptor signaling pathway; has input TEC; part of B cell receptor signaling pathway) PMID:10518561; TAS PMID:7934162; IEA; 1 more
- TNK1 (tyrosine kinase non receptor 1): enables, NAS PMID:10873601; TAS PMID:8632913; IEA
- TNK2 (tyrosine kinase non receptor 2): enables, TAS PMID:8497321; IEA
- TYK2 (tyrosine kinase 2): enables, TAS PMID:2216457; IDA (part of cell surface receptor signaling pathway via JAK-STAT; has input IFNAR1; directly positively regulates JAK pathway signal transduction adaptor activity) PMID:7526154; IDA (has input STAT1; directly positively regulates DNA-binding transcription factor activity, RNA polymerase II-specific) PMID:7657660; IDA (part of cell surface receptor signaling pathway via JAK-STAT; has input IFNAR1; directly positively regulates JAK pathway signal transduction adaptor activity) PMID:7657660; 5 more
- YES1 (YES proto-oncogene 1, Src family tyrosine kinase): enables, TAS PMID:19267251; IEA; IBA
- ZAP70 (zeta chain of T cell receptor associated protein kinase 70): enables, IDA PMID:12447358; TAS PMID:20135127; IDA (occurs in cytoplasm; has input LAT; directly positively regulates signaling adaptor activity) PMID:9489702; IEA

Genes annotated directly: enables, IEA (10):
STK16, EIF2AK2, RIPK2, EIF2AK3, BAZ1B, WEE1, WEE2, PRKCD, PKM, MTOR

Genes annotated directly: enables, IEA; IBA (6):
HCK, STYK1, JAK3, MATK, TXK, SRMS

Identifier: GO:0004715
Parent terms: is a protein tyrosine kinase activity
